Organism: Homo sapiens
Source: Gene Ontology annotations
Aspect: biological process
Evidence codes: IBA biological aspect of ancestor; IDA direct assay; IEA electronic annotation; IGI genetic interaction; IMP mutant phenotype; IPI physical interaction; ISS sequence or structural similarity; NAS non-traceable author statement; TAS traceable author statement

Genes annotated directly (58):
- NXT1 (nuclear transport factor 2 like export factor 1): involved in, IDA PMID:25628361
- SEM1 (SEM1 26S proteasome subunit): involved in, NAS PMID:22307388; IEA
- ERH (ERH mRNA splicing and mitosis factor): involved in, NAS PMID:33191911
- SMG7 (SMG7 nonsense mediated mRNA decay factor): involved in, TAS PMID:16488880
- NXF5 (nuclear RNA export factor 5): involved in, IDA PMID:11566096; IEA
- FYTTD1 (forty-two-three domain containing 1): involved in, IMP PMID:19836239; NAS PMID:33191911; IEA; IBA
- FMR1 (fragile X messenger ribonucleoprotein 1): involved in, IDA PMID:31753916; IEA
- NCBP1 (nuclear cap binding protein subunit 1): involved in, IMP PMID:17190602; IPI PMID:21326824; IMP PMID:26382858; IEA; 1 more
- LUZP4 (leucine zipper protein 4): involved in, NAS PMID:33191911
- DDX39B (DExD-box helicase 39B): involved in, IGI with UniProtKB:Q07478 PMID:15047853; IDA PMID:17190602; NAS PMID:33191911; IBA; 1 more
- MAGOHB (mago homolog B, exon junction complex subunit): involved in, NAS PMID:11532962
- YTHDC1 (YTH N6-methyladenosine RNA binding protein C1): involved in, IDA PMID:28984244
- SMG6 (SMG6 nonsense mediated mRNA decay factor): involved in, TAS PMID:16488880
- DDX39A (DExD-box helicase 39A): involved in, IGI with UniProtKB:Q07478 PMID:15047853; NAS PMID:33191911; IBA; IEA
- CETN2 (centrin 2): involved in, NAS PMID:22307388
- CASC3 (CASC3 exon junction complex subunit): involved in, NAS PMID:11532962
- DDX25 (DEAD-box helicase 25): involved in, ISS; IEA
- THOC3 (THO complex subunit 3): involved in, IDA PMID:17190602; NAS PMID:33191911; IEA; IBA
- THOC1 (THO complex subunit 1): involved in, IMP PMID:22144908; NAS PMID:33191911; IBA
- SMG1 (SMG1 nonsense mediated mRNA decay associated PI3K related kinase): involved in, TAS PMID:16488880
- GLE1 (GLE1 RNA export mediator): involved in, TAS PMID:9618489; IEA
- PCID2 (PCI domain containing 2): involved in, NAS PMID:22307388
- SRSF3 (serine and arginine rich splicing factor 3): involved in, IDA PMID:28984244
- MCM3AP (minichromosome maintenance complex component 3 associated protein): involved in, NAS PMID:22307388; IBA
- CHTOP (chromatin target of PRMT1): involved in, IDA PMID:23299939; NAS PMID:33191911
- NXF1 (nuclear RNA export factor 1): involved in, IDA PMID:19165146; IDA PMID:25628361; IDA PMID:28984244; IEA
- NXF2 (nuclear RNA export factor 2): involved in, NAS PMID:11073998; IEA
- NUP107 (nucleoporin 107): involved in, IDA PMID:11684705; IBA
- UPF2 (UPF2 regulator of nonsense mediated mRNA decay): involved in, TAS PMID:16488880
- SARNP (SAP domain containing ribonucleoprotein): involved in, IDA PMID:20844015; NAS PMID:33191911
- CETN3 (centrin 3): involved in, NAS PMID:22307388
- RAE1 (ribonucleic acid export 1): involved in, TAS PMID:10209021
- THOC5 (THO complex subunit 5): involved in, IDA PMID:17190602; IMP PMID:22144908; NAS PMID:33191911; IBA
- AGFG1 (ArfGAP with FG repeats 1): involved in, TAS PMID:7634337
- HNRNPA2B1 (heterogeneous nuclear ribonucleoprotein A2/B1): involved in, IDA PMID:10567417
- RBM8A (RNA binding motif protein 8A): involved in, NAS PMID:11532962; IDA PMID:37020021
- NUP133 (nucleoporin 133): involved in, IDA PMID:11684705
- ALYREF (Aly/REF export factor): involved in, IMP PMID:17190602; IMP PMID:25662211; NAS PMID:33191911; IDA PMID:37020021; 1 more
- THOC7 (THO complex subunit 7): involved in, IDA PMID:17190602; NAS PMID:33191911; IBA
- NUP214 (nucleoporin 214): involved in, IMP PMID:10557333; IEA
- UPF1 (UPF1 RNA helicase and ATPase): involved in, TAS PMID:16488880
- ERVK-6 (endogenous retrovirus group K member 6, envelope): involved in, IMP PMID:10516058; IDA PMID:10557333; IMP PMID:11000203; IDA PMID:11581404
- XPO1 (exportin 1): involved in, IEA; ISS PMID:31340148
- ENY2 (ENY2 transcription and export complex 2 subunit): involved in, NAS PMID:22307388; IEA
- SMG5 (SMG5 nonsense mediated mRNA decay factor): involved in, TAS PMID:16488880
- NCBP2 (nuclear cap binding protein subunit 2): involved in, IPI PMID:21326824; IBA
- MAGOH (mago homolog, exon junction complex subunit): involved in, NAS PMID:11532962; IDA PMID:37020021
- EIF4A3 (eukaryotic translation initiation factor 4A3): involved in, NAS PMID:11532962; IDA PMID:37020021
- NUP160 (nucleoporin 160): involved in, IDA PMID:11684705
- DDX19B (DEAD-box helicase 19B): involved in, TAS PMID:10428971
- POLDIP3 (DNA polymerase delta interacting protein 3): involved in, NAS PMID:33191911
- NXF3 (nuclear RNA export factor 3): involved in, IDA PMID:11545741; IEA
- ZC3H11A (zinc finger CCCH-type containing 11A): involved in, NAS PMID:33191911
- THOC2 (THO complex subunit 2): involved in, IDA PMID:17190602; NAS PMID:33191911; IEA
- NCBP3 (nuclear cap binding subunit 3): involved in, IMP PMID:26382858; NAS PMID:33191911
- EIF4E (eukaryotic translation initiation factor 4E): involved in, ISS; IEA
- THOC6 (THO complex subunit 6): involved in, IDA PMID:17190602; NAS PMID:33191911; IBA
- RBM15B (RNA binding motif protein 15B): involved in, ISS

Genes annotated directly: involved in, IBA (4):
NCBP2L, NUP85, NUP88, TPR

Complexes and other annotated entities (10):
- TREX-2 transcription-export complex, CETN2 variant: involved in, NAS PMID:22307388
- TREX transcription-export complex, DX39B variant: involved in, NAS PMID:33191911
- Exon junction core complex, MAGOHB variant: involved in, NAS PMID:11532962
- Nuclear cap-binding complex: involved in, IPI PMID:21326824
- Alternative nuclear cap-binding complex: involved in, IMP PMID:26382858
- Exon junction core complex, MAGOH variant: involved in, NAS PMID:11532962
- ALYREF (Aly/REF export factor): involved in, IMP PMID:17190602; IMP PMID:25662211; NAS PMID:33191911; IDA PMID:37020021; 1 more
- TREX transcription-export complex, DX39A variant: involved in, NAS PMID:33191911
- NXF1-NXT1 mRNA nuclear export factor complex: involved in, IDA PMID:25628361
- TREX-2 transcription-export complex, CETN3 variant: involved in, NAS PMID:22307388

Further genes annotated to more specific terms (9):
- NUP93 (nucleoporin 93)
- PABPN1 (poly(A) binding protein nuclear 1)
- IWS1 (interacts with SUPT6H, CTD assembly factor 1)
- DDX19A (DEAD-box helicase 19A)
- RAN (RAN, member RAS oncogene family)
- ZC3H11D (zinc finger CCCH-type containing 11D)
- NXT2 (nuclear transport factor 2 like export factor 2)
- ZC3H11C (zinc finger CCCH-type containing 11C)
- ZC3H11B (zinc finger CCCH-type containing 11B)

GO term: mRNA export from nucleus
The directed movement of mRNA from the nucleus to the cytoplasm.
Identifier: GO:0006406
Synonyms: mRNA export from cell nucleus; mRNA export out of nucleus; mRNA transport from nucleus to cytoplasm; mRNA-nucleus export
Parent terms: is a RNA export from nucleus; is a mRNA transport; part of gene expression
Child terms with annotated genes: poly(A)+ mRNA export from nucleus (26); mRNA export from nucleus in response to heat stress (2)
